thyroid hormone generation
Xenopus tropicalis, Gene Ontology annotations

The formation of either of the compounds secreted by the thyroid gland, mainly thyroxine and triiodothyronine. This is achieved by the iodination and joining of tyrosine molecules to form the precursor thyroglobin, proteolysis of this precursor gives rise to the thyroid hormones.

Identifier: GO:0006590
Parent terms: is a thyroid hormone metabolic process
Aspect: biological process
Evidence codes: IBA biological aspect of ancestor; IEA electronic annotation

Genes annotated directly (1):
- tg (thyroglobulin): involved in, IBA

Genes annotated directly: acts upstream of or within, IEA (4):
duox1 duox2 slc5a5 tpo
